# regulation of gonadotropin secretion

Organism: Homo sapiens
Source: Harmonizome dataset GO Biological Process Annotations 2015
Set type: biological process

Any process that modulates the frequency, rate or extent of the regulated release of a gonadotropin. (Gene Ontology, GO_0032276)

Genes (8):
LEP CRH INHBA TACR2 INHA NPVF INHBB UCN2

Link: http://amigo.geneontology.org/amigo/term/GO:0032276
